# presynapse to nucleus signaling pathway

Organism: Homo sapiens
Source: SynGO

Annotated genes (1):
- CTBP1 (C-terminal binding protein 1): PMID 25652077 (cultneuron, wffluo, optical, overexpression); PMID 25652077 (cultneuron, wffluo, optical, overexpression)

GO term: GO:0099526
